Gene list: GOBP_ESTABLISHMENT_OF_PIGMENT_GRANULE_LOCALIZATION
Species: Homo sapiens
Database: MSigDB 2026.2.Hs, GO biological process
Description: establishment of pigment granule localization
Exact source: GO:0051905

Members (20):
- BLOC1S3 (biogenesis of lysosomal organelles complex 1 subunit 3)
- BBS5 (Bardet-Biedl syndrome 5)
- BLOC1S6 (biogenesis of lysosomal organelles complex 1 subunit 6)
- MAP2K1 (mitogen-activated protein kinase kinase 1)
- RAB17 (RAB17, member RAS oncogene family)
- BBS2 (Bardet-Biedl syndrome 2)
- MLPH (melanophilin)
- BBS4 (Bardet-Biedl syndrome 4)
- RAB11A (RAB11A, member RAS oncogene family)
- BLOC1S5 (biogenesis of lysosomal organelles complex 1 subunit 5)
- MREG (melanoregulin)
- RAB11B (RAB11B, member RAS oncogene family)
- MKKS (MKKS centrosomal shuttling protein)
- RAB1A (RAB1A, member RAS oncogene family)
- ARL6 (ARF like GTPase 6)
- MYO5A (myosin VA)
- BBS7 (Bardet-Biedl syndrome 7)
- GPR143 (G protein-coupled receptor 143)
- RAB27A (RAB27A, member RAS oncogene family)
- SHROOM2 (shroom family member 2)
